# phosphatase activator activity

Organism: Homo sapiens
Source: Harmonizome dataset GO Molecular Function Annotations 2023
Set type: molecular function
Association: gene-molecular function associations from curated gene annotations
Measurement: association by literature curation

Increases the activity of a phosphatase, an enzyme which catalyzes of the removal of a phosphate group from a substrate molecule. (Gene Ontology, GO_0019211)

Genes (18):
- B3GAT3 (beta-1,3-glucuronyltransferase 3)
- BMP2 (bone morphogenetic protein 2)
- CALM1 (calmodulin 1)
- CALM2 (calmodulin 2)
- CALM3 (calmodulin 3)
- FRS2 (fibroblast growth factor receptor substrate 2)
- GTF2F1 (general transcription factor IIF subunit 1)
- KAT5 (lysine acetyltransferase 5)
- PHACTR4 (phosphatase and actin regulator 4)
- PPP1R15A (protein phosphatase 1 regulatory subunit 15A)
- PPP2R5A (protein phosphatase 2 regulatory subunit B'alpha)
- PPP2R5B (protein phosphatase 2 regulatory subunit B'beta)
- PPP2R5C (protein phosphatase 2 regulatory subunit B'gamma)
- PPP2R5D (protein phosphatase 2 regulatory subunit B'delta)
- PPP2R5E (protein phosphatase 2 regulatory subunit B'epsilon)
- PPP4R3A (protein phosphatase 4 regulatory subunit 3A)
- PPP4R3B (protein phosphatase 4 regulatory subunit 3B)
- PPP4R3C (protein phosphatase 4 regulatory subunit 3C)

Link: http://amigo.geneontology.org/amigo/term/GO:0019211
